Organism: Homo sapiens
Source: miEAA, miRTarBase mature

microRNAs (56):
- hsa-miR-1207-3p
- hsa-miR-1227-3p
- hsa-miR-125b-2-3p
- hsa-miR-1293
- hsa-miR-139-3p
- hsa-miR-221-5p
- hsa-miR-25-5p
- hsa-miR-3165
- hsa-miR-340-3p
- hsa-miR-342-5p
- hsa-miR-3613-3p
- hsa-miR-363-5p
- hsa-miR-3974
- hsa-miR-4252
- hsa-miR-4267
- hsa-miR-4433a-3p
- hsa-miR-4457
- hsa-miR-4483
- hsa-miR-4534
- hsa-miR-4537
- hsa-miR-4651
- hsa-miR-4664-5p
- hsa-miR-4684-5p
- hsa-miR-4731-5p
- hsa-miR-4768-3p
- hsa-miR-4786-5p
- hsa-miR-4793-3p
- hsa-miR-4793-5p
- hsa-miR-4794
- hsa-miR-508-5p
- hsa-miR-513b-5p
- hsa-miR-548c-3p
- hsa-miR-608
- hsa-miR-6134
- hsa-miR-6499-3p
- hsa-miR-6502-3p
- hsa-miR-6516-5p
- hsa-miR-664a-5p
- hsa-miR-6737-5p
- hsa-miR-6745
- hsa-miR-6747-5p
- hsa-miR-6748-5p
- hsa-miR-6756-5p
- hsa-miR-6766-5p
- hsa-miR-6769a-5p
- hsa-miR-6769b-5p
- hsa-miR-6771-3p
- hsa-miR-6812-5p
- hsa-miR-6819-5p
- hsa-miR-6827-3p
- hsa-miR-6888-5p
- hsa-miR-7155-5p
- hsa-miR-766-3p
- hsa-miR-7703
- hsa-miR-8073
- hsa-miR-8082

microRNA set: LRTOMT
